Organism: Pseudomonas putida KT2440
Source: iModulonDB, dataset precise321
Method: independent component analysis of an RNA expression compendium
Expression variance explained: 1.86%

Member genes:
- znuB (PP_0117): Zn(2+) ABC transporter - permease subunit [Inorganic ion transport and metabolism]
- znuC (PP_0118): zinc import ATP-binding protein [Inorganic ion transport and metabolism]
- PP_0119: putative zinc uptake regulation protein ZUR [Transcription]
- PP_0120: putative zinc ABC transporter [Inorganic ion transport and metabolism]
- amiD (PP_0130): 1,6-anhydro-N-acetylmuramyl-L-alanine amidase [Defense mechanisms]
- PP_0131: putative membrane-anchored phosphodiesterase [Signal transduction mechanisms]
- PP_0505: conserved protein of unknown function [Function unknown]
- PP_0506: putative ABC efflux transporter, permease protein [Defense mechanisms]
- PP_0507: putative ABC efflux transporter, ATP-binding protein [Defense mechanisms]
- PP_0508: conserved exported protein of unknown function [Inorganic ion transport and metabolism]
- PP_0509: conserved protein of unknown function
- PP_1446: TonB-dependent receptor [Cell wall/membrane/envelope biogenesis]
- PP_1523: conserved protein of unknown function
- rlmAA (PP_1524): 23S rRNA m1G745 methyltransferase [Secondary metabolites biosynthesis, transport, and catabolism]
- PP_2416: putative Iron ABC transporter, ATP-binding protein [Inorganic ion transport and metabolism]
- PP_2417: putative Iron ABC transporter, permease protein [Inorganic ion transport and metabolism]
- PP_2418: putative cobalamin ABC transporter, periplasmic [Inorganic ion transport and metabolism]
- PP_2419: conserved membrane protein of unknown function DUF1624 family [Function unknown]
- PP_3320: conserved protein of unknown function [Amino acid transport and metabolism]
- PP_3321: conserved protein of unknown function [Function unknown]
- hemBB (PP_3322): porphobilinogen synthase (delta-aminolevulinic acid dehydratase) [Coenzyme transport and metabolism]
- PP_3323: CobW/P47K family protein [Function unknown]
- folEB (PP_3324): GTP cyclohydrolase I [Nucleotide transport and metabolism]
- PP_3325: putative Outer membrane ferric siderophore receptor [Cell wall/membrane/envelope biogenesis]
- PP_3326: conserved exported protein of unknown function [Inorganic ion transport and metabolism]
- PP_4273: Transcriptional regulator, MerR family [Transcription]
- PP_5138: putative transcriptional regulator LysR family [Transcription]
- cadA-III (PP_5139): cadmium translocating P-type ATPase [Inorganic ion transport and metabolism]
- exbD (PP_5307): TonB-gated outer membrane transporter - gating inner membrane protein [Intracellular trafficking, secretion, and vesicular transport]
- PP_5359: CobW/P47K family protein [Function unknown]
- PP_5360: conserved protein of unknown function [Function unknown]
- PP_5361: 47 kDa protein [Function unknown]
- PP_5362: conserved exported protein of unknown function [Function unknown]

iModulon: Zur iModulon
Regulator: Zur
Function: Metal homeostasis
Category: Element homeostasis
Overlap with the known regulon: precision 52%, recall 100%
